West Nile virus SA381/00 membrane protein
Homo sapiens, Enrichr library Virus-Host PPI P-HIPSTer 2020

Set type: human proteins that interact, or are predicted to interact, with a virus or viral protein
Resource: http://phipster.org/

Genes (16):
YWHAQ, APP, YWHAE, STAT1, YWHAB, SRC, YWHAH, UBC, RAD23B, UBD, STAT3, YWHAZ, YWHAG, EP300, GRB2, SFN
